Organism: Mus musculus
Source: Mouse Genome Informatics, Mammalian Phenotype annotations of single-gene genotypes

Genes whose perturbation gives this phenotype (1):
- Cyp2b10 (cytochrome P450, family 2, subfamily b, polypeptide 10): Cyp2b10<tm1a(KOMP)Wtsi>/Cyp2b10<tm1a(KOMP)Wtsi> PMID:36224745

Phenotype: increased susceptibility to alcohol-induced hepatic steatosis
more likely than normal to develop hepatic steatosis following acute or chronic alcohol administration
Identifier: MP:0031267
Synonyms: decreased resistance to alcohol-induced hepatic steatosis; decreased resistance to ethanol-induced hepatic steatosis; increased susceptibility to alcohol-induced fatty liver development; increased susceptibility to ethanol-induced fatty liver development; increased susceptibility to ethanol-induced hepatic steatosis; reduced resistance to alcohol-induced hepatic steatosis
Parent terms: is a increased susceptibility to hepatic steatosis
